regulation of Ral protein signal transduction (GO:0032485)
Mus musculus, miEAA, GO Annotations indirect mature

microRNAs (4):
mmu-miR-301b-3p, mmu-miR-19b-3p, mmu-miR-26a-5p, mmu-miR-425-5p
